Organism: Rattus norvegicus
Source: Gene Ontology annotations
Aspect: cellular component
Further genes annotated only to more specific terms: 772
Evidence codes: IBA biological aspect of ancestor; IDA direct assay; IEA electronic annotation; ISO sequence orthology; ISS sequence or structural similarity

Genes annotated directly (10):
- Bdnf (brain-derived neurotrophic factor): is active in, ISO
- Bicd1 (BICD cargo adaptor 1): located in, ISO
- Caps2 (calcyphosine 2): is active in, ISO
- Dnm1l (dynamin 1-like): located in, IDA (part of liver) PMID:9472031
- Dynlt1 (dynein light chain Tctex-type 1): located in, ISO
- Map6 (microtubule-associated protein 6): located in, IDA PMID:28521134
- Ntf3 (neurotrophin 3): is active in, ISO
- Rab10 (RAB10, member RAS oncogene family): is active in, IBA
- Rab3d (RAB3D, member RAS oncogene family): located in, IEA; ISO
- Slc30a2 (solute carrier family 30 member 2): located in, ISS; ISO

Genes annotated directly: located in, IEA (4):
Syt7, Ncstn, App, Aplp2

GO term: secretory vesicle
A cytoplasmic, membrane bound vesicle that is capable of fusing to the plasma membrane to release its contents into the extracellular space.
Identifier: GO:0099503
Parent terms: is a cytoplasmic vesicle
Child terms with annotated genes: secretory granule (497); exocytic vesicle (359)
